anterior arcade cell
Caenorhabditis elegans, Alliance of Genome Resources curated wild-type expression

Interface between pharynx and hypodermis, form anterior part of the buccal cavity.

Identifier: WBbt:0005794
Parent terms: is a arcade cell
Child terms with annotated genes: arc ant DR (1); arc ant DL (1); arc ant V (2)

Genes expressed here (12):
- grl-4 (Ground-like domain-containing protein): (Nematoda Life Stage, in situ reporter) PMID:17076889
- cdh-3 (Cadherin-3): (Nematoda Life Stage, in situ reporter) PMID:9012534
- inx-5 (Innexin-5): (Nematoda Life Stage, in situ reporter) PMID:19621339
- inx-12 (Innexin-12): (Nematoda Life Stage, in situ reporter) PMID:19621339
- inx-3 (Innexin-3): (Nematoda Life Stage, in situ reporter) PMID:19621339
- grl-26 (Ground-like domain-containing protein): (Nematoda Life Stage, in situ reporter) PMID:17076889
- inx-11 (Innexin;Innexin-11): (Nematoda Life Stage, in situ reporter) PMID:19621339
- grl-27 (Ground-like domain-containing protein): (Nematoda Life Stage, in situ reporter) PMID:17076889
- inx-9 (Innexin): (Nematoda Life Stage, in situ reporter) PMID:19621339
- grd-5 (Ground-like domain-containing protein): (Nematoda Life Stage, in situ reporter) PMID:17076889
- grl-14 (Ground-like domain-containing protein): (Nematoda Life Stage, in situ reporter) PMID:17076889
- wrt-10 (WaRThog (hedgehog-like family)): (Nematoda Life Stage, in situ reporter) PMID:17076889

Further genes annotated to more specific terms (2):
- efn-2 (Ephrin RBD domain-containing protein)
- pha-4 (Defective pharyngeal development protein 4)
